Organism: Bos taurus
Source: Gene Ontology annotations
Aspect: molecular function
Evidence codes: IBA biological aspect of ancestor; IEA electronic annotation; ISS sequence or structural similarity

Genes annotated directly (1):
- SMS: enables, IEA; ISS; IBA

GO term: spermine synthase activity
Catalysis of the reaction: S-adenosylmethioninamine + spermidine = 5'-methylthioadenosine + spermine.
Identifier: GO:0016768
Parent terms: is a transferase activity, transferring alkyl or aryl (other than methyl) groups
